protein carboxyl O-methyltransferase activity
Danio rerio, Gene Ontology annotations

Catalysis of the transfer of a methyl group to a carboxyl group on a protein.

Identifier: GO:0051998
Synonyms: protein carboxyl methyltransferase activity
Parent terms: is a protein methyltransferase activity; is a carboxyl-O-methyltransferase activity
Child terms with annotated genes: protein-L-isoaspartate (D-aspartate) O-methyltransferase activity (4); protein-glutamate O-methyltransferase activity (1)
Aspect: molecular function
Evidence codes: ISS sequence or structural similarity

Genes annotated directly (1):
- dcph1 (damage control phosphatase 1): enables, ISS

Further genes annotated to more specific terms (4):
pcmtl pcmt1 pcmtd2b pcmtd1
